microRNA set: positive regulation of chondrocyte differentiation (GO:0032332)
Species: Rattus norvegicus
Database: miEAA, GO Annotations indirect mature

microRNAs (5):
- rno-miR-101a-3p
- rno-miR-21-5p
- rno-miR-27a-3p
- rno-miR-29a-3p
- rno-miR-503-5p
